# organelle membrane fusion (GO:0090174)

Organism: Caenorhabditis elegans
Source: WormEnrichr library GO Biological Process 2018
Set type: genes annotated to a Gene Ontology biological process

Genes (20):
- aex-4 (t-SNARE protein aex-4)
- gos-28 (Golgi SNAP receptor complex member 1)
- ric-4 (Synaptosomal-associated protein)
- snap-29 (Soluble NSF attachment protein 29)
- snt-1 (C2 domain-containing protein;Synaptotagmin-1)
- snt-2 (Synaptotagmin 2)
- snt-3 (C2 domain-containing protein)
- snt-4 (C2 domain-containing protein)
- snt-5 (C2 domain-containing protein)
- snt-6 (C2 domain-containing protein)
- snt-7 (C2 domain-containing protein)
- syx-16 (t-SNARE coiled-coil homology domain-containing protein)
- syx-17 (t-SNARE coiled-coil homology domain-containing protein)
- syx-2 (Putative syntaxin-2)
- syx-3 (Putative syntaxin-3)
- syx-4 (Putative syntaxin-4)
- syx-5 (Putative syntaxin-5)
- syx-7 (t-SNARE coiled-coil homology domain-containing protein)
- unc-64 (Syntaxin-1A homolog)
- vamp-8 (V-SNARE coiled-coil homology domain-containing protein)
